# Sall4 (spalt like transcription factor 4)

Organism: Mus musculus
Source: TFLink, small-scale evidence

Targets (4):
- Pou5f1 (POU domain, class 5, transcription factor 1): inferred by curator [ORegAnno, PAZAR, TRRUST]; PMID 16980957, 26578589, 18971253, 20505821, 29087512
- Sall4 (spalt like transcription factor 4): chromatin immunoprecipitation assay, inferred by curator [GTRD, TRRUST]; PMID 27924024, 29087512, 20505821
- Hoxa9 (homeobox A9): inferred by curator [TRRUST]; PMID 29087512, 24051379
- Pten (phosphatase and tensin homolog): chromatin immunoprecipitation assay, inferred by curator [GTRD, TRRUST]; PMID 19440552, 29087512, 27924024
